Organism: Homo sapiens
Source: TISSUES (Jensen lab), knowledge channel; confidence from 1 to 5 (part 3 of 3)
Aspect: BrendaTissueOBO

Genes annotated directly: confidence 4, UniProtKB-RC, continued:
QSOX1, QTMAN, QTRT1, R3HCC1, R3HCC1L, R3HDM1, R3HDM2, RAB10, RAB11A, RAB11B, RAB11FIP2, RAB11FIP3, RAB11FIP4, RAB11FIP5, RAB13, RAB14, RAB15, RAB17, RAB18, RAB1A, RAB1B, RAB23, RAB24, RAB26, RAB27A,
RAB27B, RAB28, RAB2A, RAB2B, RAB30, RAB31, RAB32, RAB33A, RAB33B, RAB34, RAB35, RAB37, RAB39A, RAB39B, RAB3A, RAB3B, RAB3C, RAB3D, RAB3GAP2, RAB3IP, RAB40A, RAB40B, RAB40C, RAB42, RAB43,
RAB4A, RAB4B, RAB5A, RAB5B, RAB5C, RAB6A, RAB6B, RAB7A, RAB8A, RAB8B, RAB9A, RAB9B, RABAC1, RABEP1, RABGAP1, RABGEF1, RABGGTA, RABGGTB, RABIF, RABL6, RAC2, RAC3, RACK1, RAD17, RAD21,
RAD23A, RAD51, RAD51D, RAD52, RAD54L2, RADIL, RADX, RAI1, RAI14, RALB, RALBP1, RALGAPA1, RALGAPA2, RALGAPB, RALGDS, RALGPS1, RALY, RALYL, RAMP1, RAMP3, RAN, RANBP10, RANBP2, RANBP3L, RANBP9,
RANGAP1, RAP1A, RAP1B, RAP1GAP, RAP1GAP2, RAP1GDS1, RAP2A, RAP2B, RAP2C, RAPGEF3, RAPGEF4, RAPGEF5, RAPGEF6, RAPH1, RARA, RARG, RASA2, RASA3, RASA4, RASAL1, RASD1, RASGEF1A, RASGEF1C, RASGRF1, RASGRF2,
RASGRP1, RASGRP2, RASIP1, RASL10A, RASL10B, RASL11B, RASL12, RASSF1, RASSF2, RASSF8, RAVER1, RAVER2, RBAK, RBBP4, RBBP5, RBBP6, RBBP9, RBFOX2, RBFOX3, RBM10, RBM11, RBM12, RBM14-RBM4, RBM15B, RBM19,
RBM22, RBM23, RBM24, RBM25, RBM26, RBM27, RBM33, RBM39, RBM4, RBM42, RBM47, RBM48, RBM4B, RBM5, RBM6, RBM7, RBMXL2, RBMY1A1, RBP7, RBSN, RBX1, RC3H1, RC3H2, RCAN2, RCAN3,
RCBTB1, RCBTB2, RCC1, RCC2, RCCD1, RCE1, RCHY1, RCN1, RCN3, RCOR2, RCOR3, RCSD1, RCVRN, RDH11, RDH12, RDH5, RDX, REC8, REEP1, REEP2, REEP5, REM1, REPS1, REPS2, RERE,
RERG, RERGL, REST, RET, RETN, RETREG3, REV1, REV3L, REXO1, REXO2, RFC4, RFC5, RFESD, RFLNA, RFPL1, RFPL2, RFPL3, RFT1, RFTN2, RFWD3, RFX2, RFX3, RFX4, RFX8, RFXAP,
RGCC, RGL1, RGL2, RGMA, RGN, RGPD5, RGPD6, RGPD8, RGR, RGS11, RGS12, RGS13, RGS14, RGS16, RGS17, RGS18, RGS19, RGS20, RGS21, RGS3, RGS4, RGS5, RGS6, RGS7, RGS7BP,
RGS8, RGS9, RGS9BP, RHBDD1, RHBDD3, RHBDF1, RHBDL3, RHBG, RHCE, RHEB, RHEBL1, RHOA, RHOB, RHOBTB1, RHOBTB2, RHOBTB3, RHOC, RHOG, RHOQ, RHOT1, RHOU, RHPN1, RHPN2, RIC1, RIC3,
RIC8B, RICTOR, RIF1, RIGI, RILP, RILPL1, RIMBP2, RIMKLB, RIMS1, RIMS2, RIMS3, RIN1, RIN2, RINT1, RIOK1, RIOK3, RIPK1, RIPK3, RIPOR1, RIPOR2, RIPPLY3, RIT2, RLBP1, RLF, RLIG1,
RLN1, RLN2, RMDN2, RMDN3, RMI1, RMP64, RNASE13, RNASEH2A, RNASEK, RND1, RND2, RND3, RNF10, RNF103, RNF11, RNF111, RNF112, RNF113A, RNF114, RNF121, RNF123, RNF126, RNF128, RNF13, RNF130,
RNF135, RNF14, RNF141, RNF146, RNF148, RNF149, RNF150, RNF152, RNF157, RNF166, RNF167, RNF168, RNF169, RNF170, RNF175, RNF180, RNF181, RNF182, RNF19A, RNF19B, RNF2, RNF20, RNF207, RNF208, RNF212,
RNF213, RNF214, RNF220, RNF25, RNF26, RNF34, RNF38, RNF4, RNF40, RNF44, RNF5, RNF6, RNF7, RNF8, RNFT1, RNH1, RNMT, RNPC3, RNPEP, RNPEPL1, RNPS1, RO60, ROBO1, ROBO2, ROBO4,
ROCK1, ROCK2, ROGDI, ROM1, ROMO1, ROPN1L, ROR1, ROR2, RP2, RPA1, RPAIN, RPAP1, RPAP2, RPE, RPE65, RPF1, RPGRIP1, RPGRIP1L, RPH3A, RPL10, RPL10A, RPL13, RPL14, RPL15, RPL17,
RPL18, RPL18A, RPL19, RPL21, RPL22, RPL23, RPL24, RPL26L1, RPL27, RPL28, RPL29, RPL3, RPL30, RPL31, RPL32, RPL35, RPL36A, RPL37, RPL37A, RPL39, RPL3L, RPL4, RPL41, RPL6, RPL7A,
RPL7L1, RPL8, RPL9, RPLP0, RPLP1, RPLP2, RPN1, RPP25, RPP30, RPP38-DT, RPP40, RPRD1B, RPRML, RPS13, RPS15, RPS15A, RPS16, RPS2, RPS20, RPS23, RPS24, RPS26, RPS27A, RPS29, RPS3,
RPS3A, RPS4X, RPS6, RPS6KA2, RPS6KA3, RPS6KA4, RPS6KA5, RPS6KA6, RPS6KB2, RPS6KC1, RPS6KL1, RPS7, RPSA, RPTOR, RPUSD3, RRAGA, RRAGD, RRAS, RRAS2, RRBP1, RREB1, RRM2B, RRN3, RRP12, RRP7A,
RRP8, RRP9, RSAD1, RSBN1L, RSF1, RSL1D1, RSL24D1, RSPH1, RSPH4A, RSPH9, RSPO2, RSPO3, RSPRY1, RSRC2, RSU1, RTCA, RTCB, RTEL1, RTF1, RTL4, RTN1, RTN2, RTN3, RTN4, RTN4IP1,
RTN4R, RTN4RL1, RTP1, RTP5, RTRAF, RTTN, RUFY1, RUFY2, RUFY3, RUNDC3A, RUNX1T1, RUSC1, RUSC2, RUVBL1, RWDD3, RXFP1, RXFP3, RXFP4, RXRA, RXRB, RYBP, RYR2, RYR3, S100A1, S100A10,
S100A11, S100A16, S100A5, S100A6, S100PBP, S1PR1, S1PR2, S1PR3, SAA1, SAA2, SAC3D1, SACM1L, SACS, SAFB, SAFB2, SALL2, SAMD11, SAMD4A, SAMD9, SAMD9L, SAMHD1, SAMM50, SAP18, SARAF, SARDH,
SARM1, SARNP, SARS1, SARS2, SART3, SASH1, SASS6, SATB1, SATB2, SAV1, SAXO1, SAXO4, SAXO6, SBDS, SBF2, SBNO2, SBSPON, SC5D, SCAF4, SCAF8, SCAMP3, SCAMP4, SCAMP5, SCAND1, SCAND3,
SCAPER, SCARA3, SCARB2, SCARF2, SCCPDH, SCD, SCD5, SCFD1, SCFD2, SCG2, SCG3, SCG5, SCGB1D2, SCGB3A1, SCGN, SCHIP1, SCIMP, SCIN, SCLY, SCMH1, SCML1, SCN10A, SCN11A, SCN1A, SCN1B,
SCN2A, SCN2B, SCN3A, SCN3B, SCN4B, SCN5A, SCN9A, SCNN1B, SCNN1D, SCO1, SCOC, SCP2, SCRG1, SCRIB, SCRN1, SCRN3, SCRT1, SCYL1, SCYL2, SDAD1, SDC2, SDC3, SDC4, SDCBP, SDCBP2,
SDCCAG8, SDE2, SDF2L1, SDF4, SDHA, SDHAF1, SDHB, SDHC, SDHD, SDK1, SDK2, SDR16C5, SDR39U1, SEC11C, SEC13, SEC14L1, SEC14L2, SEC14L5, SEC16A, SEC22C, SEC23A, SEC23IP, SEC24A, SEC24B, SEC24D,
SEC31A, SEC61A1, SEC61B, SEC61G, SEC63, SECISBP2, SEL1L3, SELENBP1, SELENOI, SELENOM, SELENOP, SELENOW, SELPLG, SEM1, SEMA3A, SEMA3E, SEMA3F, SEMA4B, SEMA4C, SEMA4D, SEMA4F, SEMA4G, SEMA5B, SEMA6A, SEMA6B,
SEMA6C, SEMA6D, SEMA7A, SENP2, SENP6, SENP7, SENP8, SEPHS1, SEPSECS, SEPTIN11, SEPTIN12, SEPTIN2, SEPTIN3, SEPTIN4, SEPTIN5, SEPTIN7, SERBP1, SERF1A, SERF1B, SERGEF, SERHL2, SERINC1, SERINC4, SERINC5, SERP2,
SERPINA1, SERPINA3, SERPINA7, SERPINB2, SERPINB6, SERPINC1, SERPINE2, SERPINF1, SERPING1, SERPINH1, SERPINI1, SERTAD2, SERTAD4, SERTM1, SESN2, SESTD1, SET, SETBP1, SETD1B, SETD2, SETD3, SETD6, SETD7, SETDB2, SETX,
SEZ6, SEZ6L, SEZ6L2, SF1, SF3B1, SFI1, SFMBT2, SFPQ, SFR1, SFRP1, SFRP4, SFRP5, SFSWAP, SFTPB, SFXN1, SFXN5, SG223_HUMAN, SGCB, SGCE, SGIP1, SGK1, SGK2, SGK3, SGMS1, SGPL1,
SGPP1, SGPP2, SGSM1, SGSM2, SGSM3, SH2B1, SH2B3, SH2D3C, SH2D5, SH3BGRL, SH3BGRL2, SH3BP2, SH3BP5L, SH3D19, SH3GL1, SH3GL2, SH3GL3, SH3GLB1, SH3GLB2, SH3PXD2A, SH3PXD2B, SH3RF1, SH3RF2, SH3RF3, SH3TC2,
SHANK1, SHANK2, SHB, SHC2, SHC3, SHISA4, SHISA5, SHISA6, SHISA9, SHISAL1, SHKBP1, SHOC2, SHPK, SHPRH, SHROOM1, SHROOM4, SHTN1, SIAE, SIAH1, SIAH2, SIAH3, SIGLEC10, SIGLEC5, SIGLEC9, SIGMAR1,
SIK3, SIM2, SIN3A, SIN3B, SIPA1L1, SIPA1L2, SIPA1L3, SIRAL2, SIRPA, SIRPB1, SIRPD, SIRT2, SIRT5, SIRT7, SKAP2, SKIC3, SKP2, SLA, SLAIN2, SLC10A1, SLC10A3, SLC10A4, SLC10A5, SLC11A2, SLC12A1,
SLC12A4, SLC12A5, SLC12A6, SLC12A7, SLC13A3, SLC13A4, SLC13A5, SLC14A1, SLC15A2, SLC15A4, SLC16A1, SLC16A12, SLC16A14, SLC16A3, SLC16A4, SLC17A6, SLC17A7, SLC17A8, SLC18A1, SLC18A2, SLC18A3, SLC18B1, SLC19A1, SLC19A2, SLC19A3,
SLC19A4P, SLC1A1, SLC1A2, SLC1A3, SLC1A4, SLC1A6, SLC20A2, SLC22A1, SLC22A14, SLC22A15, SLC22A17, SLC22A8, SLC22A9, SLC23A2, SLC24A1, SLC24A3, SLC24A4, SLC24A5, SLC25A1, SLC25A11, SLC25A12, SLC25A16, SLC25A18, SLC25A21, SLC25A22,
SLC25A23, SLC25A24, SLC25A25, SLC25A27, SLC25A28, SLC25A29, SLC25A3, SLC25A30, SLC25A34, SLC25A37, SLC25A39, SLC25A4, SLC25A42, SLC25A43, SLC25A44, SLC25A46, SLC25A48, SLC25A5, SLC25A51, SLC25A53, SLC25A6, SLC26A10P, SLC26A2, SLC26A4, SLC27A1,
SLC27A3, SLC27A4, SLC27A6, SLC29A4, SLC2A1, SLC2A12, SLC2A13, SLC2A14, SLC2A3, SLC2A5, SLC30A10, SLC30A3, SLC30A4, SLC30A5, SLC30A6, SLC30A7, SLC30A8, SLC32A1, SLC35B1, SLC35D1, SLC35D3, SLC35D4, SLC35E2A, SLC35E2B, SLC35E3,
SLC35E4, SLC35F1, SLC35F3, SLC35G1, SLC35G2, SLC35H1, SLC36A4, SLC37A2, SLC37A3, SLC38A1, SLC38A11, SLC38A2, SLC38A5, SLC38A6, SLC38A7, SLC39A10, SLC39A12, SLC39A13, SLC39A14, SLC3A1, SLC41A3, SLC43A2, SLC44A2, SLC44A3, SLC44A5,
SLC45A3, SLC45A4, SLC46A1, SLC46A3, SLC47A1, SLC47A2, SLC48A1, SLC4A1, SLC4A10, SLC4A11, SLC4A2, SLC4A3, SLC4A7, SLC4A8, SLC50A1, SLC5A10, SLC5A11, SLC5A4, SLC5A5, SLC5A6, SLC5A7, SLC60A1, SLC60A2, SLC61A1, SLC66A2,
SLC67A2, SLC6A1, SLC6A11, SLC6A12, SLC6A13, SLC6A15, SLC6A17, SLC6A3, SLC6A4, SLC6A5, SLC6A6, SLC6A7, SLC6A8, SLC6A9, SLC71A1, SLC7A10, SLC7A14, SLC7A4, SLC7A8, SLC8A1, SLC8A2, SLC8A3, SLC9A5, SLC9A6, SLC9A8,
SLC9B1, SLC9D1, SLCO1C1, SLCO2A1, SLCO2B1, SLCO3A1, SLCO4A1, SLCO6A1, SLF1, SLFN12, SLFNL1, SLIT1, SLIT2, SLIT3, SLITRK1, SLITRK2, SLITRK3, SLITRK4, SLITRK5, SLITRK6, SLMAP, SLN, SLTM, SLX4, SMAD3,
SMAD4, SMAD7, SMAD9, SMAP1, SMAP2, SMARCA2, SMARCA4, SMARCAD1, SMARCB1, SMARCC1, SMARCC2, SMARCE1, SMC1A, SMC2, SMC3, SMC5, SMC6, SMCHD1, SMDT1, SMG1, SMG5, SMG6, SMG8, SMG9, SMIM12,
SMIM15, SMIM18, SMIM29, SMIM3, SMIM43, SMIM8, SMN1, SMN2, SMNDC1, SMO, SMOC1, SMOC2, SMOX, SMPD2, SMPD3, SMPD4, SMPX, SMUG1, SMURF1, SMYD4, SMYD5, SNAP25, SNAP29, SNAP47, SNAP91,
SNAPIN, SNCA, SNCAIP, SNCB, SNHG28, SNN, SNPH, SNRK, SNRNP200, SNRNP35, SNRPB2, SNRPD1, SNRPD3, SNRPE, SNRPF, SNRPG, SNRPN, SNTB2, SNTG1, SNTG2, SNUPN, SNX10, SNX13, SNX14, SNX15,
SNX18, SNX19, SNX2, SNX22, SNX25, SNX27, SNX29, SNX3, SNX32, SNX33, SNX5, SNX7, SOCS2, SOCS5, SOCS7, SOD2, SON, SORBS2, SORBS3, SORCS1, SORCS2, SORCS3, SORD, SORL1, SORT1,
SOS1, SOS2, SOSTDC1, SOX11, SOX12, SOX14, SOX15, SOX18, SOX2, SOX21, SOX3, SOX30, SOX5, SOX8, SOX9, SP1, SP140L, SP4, SP8, SPA17, SPACA4, SPAG16, SPAG6, SPAG9, SPARC,
SPARCL1, SPART, SPAST, SPATA2, SPATA20, SPATA24, SPATA25, SPATA32, SPATA7, SPATA9, SPATC1, SPATS2L, SPCS3, SPDL1, SPECC1, SPECC1L, SPEF1, SPEF2, SPEG, SPEM1, SPEN, SPG11, SPHK2, SPHKAP, SPICE1,
SPIDR, SPIN1, SPIN2A, SPIN3, SPIN4, SPINK2, SPIRE1, SPIRE2, SPMIP6, SPNS1, SPNS2, SPO11, SPOCD1, SPOCK1, SPOCK2, SPOCK3, SPOPL, SPOUT1, SPP1, SPPL3, SPRED1, SPRED2, SPRN, SPRTN, SPRY1,
SPRY2, SPRY3, SPRY4, SPRYD4, SPSB1, SPSB3, SPSB4, SPTAN1, SPTBN1, SPTBN2, SPTBN4, SPTBN5, SPTLC1, SPTLC2, SPTLC3, SPTSSA, SPTSSB, SPZ1, SQOR, SQSTM1, SRCAP, SRD5A1, SREBF1, SREK1IP1, SRGAP1,
SRGAP2, SRGAP3, SRI, SRP19, SRP9, SRPK1, SRPK3, SRPRA, SRR, SRRD, SRRM2, SRRM4, SRRT, SRSF1, SRSF10, SRSF2, SRSF3, SRSF7, SRSF9, SRXN1, SS18L1, SSBP2, SSBP3, SSC5D, SSH1,
SSH2, SSH3, SSPN, SSR2, SSR3, SSR4, SST, SSTR1, SSX2IP, ST18, ST3GAL3, ST3GAL5, ST3GAL6, ST6GAL2, ST6GALNAC6, ST7L, ST8SIA2, ST8SIA3, ST8SIA4, ST8SIA5, STAC, STAC2, STAG2, STAM, STAM2,
STAMBP, STAMBPL1, STAP1, STAR, STARD3NL, STARD4, STARD7, STARD9, STAT1, STAU1, STEAP1B, STIM2, STIMATE, STIMATE-MUSTN1, STIP1, STK11, STK11IP, STK16, STK24, STK25, STK35, STK39, STK4, STK40, STKLD1,
STMN1, STMN2, STMN3, STMN4, STOM, STOML1, STOML2, STON1, STON2, STOX1, STOX2, STPG1, STRA6, STRAP, STRIP1, STRIP2, STRN3, STT3A, STUM, STX10, STX11, STX12, STX16, STX17, STX18,
STX1B, STX3, STX6, STX7, STXBP1, STXBP3, STXBP5, STXBP5L, STXBP6, STYK1, SUCLG1, SUCLG2, SUCO, SUFU, SUGP1, SUGP2, SUGT1, SULF1, SULF2, SULT1A1, SULT1A2, SULT1A3, SULT1A4, SULT4A1, SUMO1,
SUMO2, SUMO3, SUN1, SUN2, SUN3, SUPT16H, SUPT5H, SUPT6H, SUPT7L, SURF4, SUSD1, SUSD5, SUV39H1, SV2B, SV2C, SVBP, SVOP, SWAP70, SWI5, SYBU, SYCE1, SYF2, SYMPK, SYN1, SYN3,
SYNCRIP, SYNDIG1, SYNE1, SYNE2, SYNGR1, SYNGR3, SYNJ1, SYNJ2, SYNM, SYNPO, SYNPR, SYNRG, SYP, SYPL1, SYPL2, SYT1, SYT10, SYT11, SYT12, SYT13, SYT14, SYT15, SYT16, SYT2, SYT3,
SYT4, SYT5, SYT9, SYTL2, SYTL4, SYVN1, SZT2, TAB1, TAB2, TAC1, TAC3, TACC1, TACC2, TACO1, TACR1, TACR3, TADA1, TADA2B, TAF1, TAF11, TAF13, TAF1B, TAF5, TAF5L, TAF6,
TAF7, TAF9, TAFA1, TAFA2, TAFA3, TAFA4, TAFA5, TAGLN3, TALDO1, TAMM41, TANC1, TANC2, TANGO2, TANGO6, TAOK1, TAOK2, TARDBP, TARS1, TARS2, TARS3, TAS2R1, TAS2R10, TAS2R19, TAS2R31, TAS2R43,
TAS2R5, TAS2R50, TASOR, TASOR2, TASP1, TATDN2, TATDN3, TAX1BP1, TBC1D1, TBC1D10A, TBC1D10B, TBC1D10C, TBC1D12, TBC1D13, TBC1D14, TBC1D15, TBC1D16, TBC1D17, TBC1D19, TBC1D2, TBC1D20, TBC1D21, TBC1D22A, TBC1D22B, TBC1D23,
TBC1D24, TBC1D25, TBC1D2B, TBC1D3, TBC1D30, TBC1D32, TBC1D3C, TBC1D3F, TBC1D3G, TBC1D4, TBC1D7, TBC1D8, TBC1D8B, TBC1D9, TBC1D9B, TBCB, TBCCD1, TBCD, TBCE, TBCEL, TBCK, TBL3, TBPL1, TBR1, TBX2,
TBX3, TBX6, TBXAS1, TCAF1, TCAF2, TCAIM, TCEA1, TCEA2, TCEAL2, TCEAL4, TCEAL5, TCEAL6, TCEAL7, TCEANC2, TCF12, TCF19, TCF20, TCF25, TCF4, TCF7L2, TCN2, TCP1, TCP10L, TCP10L2, TCP10L3,
TCP11, TCTN3, TDO2, TDRD5, TDRD7, TDRKH, TDRP, TEAD2, TEAD3, TECPR1, TECPR2, TECR, TECTB, TEF, TEFM, TEK, TEKT1, TEKT2, TEKT3, TEKT5, TEKTL1, TELO2, TENM1, TENM2, TENM3,
TENM4, TENT4A, TEP1, TEPSIN, TESK1, TESK2, TESMIN, TESPA1, TET1, TET2, TET3, TEX13A, TEX19, TEX264, TEX29, TEX35, TF, TFAP4, TFE3, TFEB, TFEC, TFG, TFPI2, TFRC, TGFA,
TGFB1I1, TGFB2, TGFBR2, TGFBR3, TGFBRAP1, TGIF1, THAP1, THAP10, THAP11, THAP12, THAP2, THAP3, THAP4, THAP5, THAP9, THBD, THBS4, THEMIS, THEMIS2, THG1L, THNSL1, THNSL2, THOC3, THOC5, THOP1,
THPO, THRA, THRAP3, THRB, THSD1, THSD7A, THSD7B, THTPA, THY1, THYN1, TIAM1, TIAM2, TICAM1, TIGD1, TIGD6, TIGD7, TIMD4, TIMM10, TIMM17A, TIMM17B, TIMM23, TIMM44, TIMM50, TIMM8A, TIMM8B,
TIMM9, TIMP4, TIPARP, TIPE3, TIRAP, TJP2, TK2, TKFC, TKT, TKTL1, TLCD3B, TLCD4, TLCD5, TLE1, TLE2, TLE3, TLE4, TLE5, TLK1, TLL2, TLN1, TLN2, TLR1, TLR3, TLR4,
TLR5, TLX2, TM7SF2, TM9SF2, TM9SF4, TMBIM1, TMBIM6, TMC1, TMC2, TMC6, TMC7, TMCC1, TMCC2, TMCC3, TMCO1, TMCO2, TMCO4, TMCO5A, TMED10, TMED2, TMED4, TMED5, TMED8, TMEFF1, TMEFF2,
TMEM102, TMEM106B, TMEM108, TMEM11, TMEM115, TMEM116, TMEM120B, TMEM126B, TMEM128, TMEM130, TMEM131L, TMEM132A, TMEM132B, TMEM132C, TMEM132D, TMEM132E, TMEM135, TMEM140, TMEM141, TMEM144, TMEM14A, TMEM14B, TMEM150A, TMEM150B, TMEM150C,
TMEM151A, TMEM151B, TMEM158, TMEM165, TMEM167A, TMEM167B, TMEM168, TMEM169, TMEM17, TMEM170A, TMEM171, TMEM175, TMEM176B, TMEM178A, TMEM178B, TMEM179, TMEM181, TMEM182, TMEM183A, TMEM185A, TMEM185B, TMEM186, TMEM187, TMEM192, TMEM196,
TMEM200A, TMEM200B, TMEM203, TMEM209, TMEM214, TMEM216, TMEM219, TMEM220, TMEM222, TMEM223, TMEM229B, TMEM231, TMEM232, TMEM233, TMEM234, TMEM237, TMEM242, TMEM248, TMEM25, TMEM255A, TMEM258, TMEM26, TMEM260, TMEM266, TMEM267,
TMEM268, TMEM273, TMEM35A, TMEM39A, TMEM39B, TMEM41B, TMEM43, TMEM44, TMEM47, TMEM50A, TMEM53, TMEM54, TMEM59, TMEM59L, TMEM63A, TMEM63B, TMEM63C, TMEM65, TMEM67, TMEM68, TMEM74, TMEM81, TMEM87A, TMEM8B, TMEM9,
TMEM94, TMEM95, TMEM97, TMEM98, TMF1, TMIE, TMOD1, TMOD2, TMOD3, TMPO, TMPPE, TMPRSS11E, TMPRSS2, TMPRSS5, TMPRSS6, TMPRSS9, TMSB10, TMSB15A, TMSB15B, TMSB4X, TMSB4Y, TMT1B, TMTC1, TMTC2, TMTC3,
TMTC4, TMUB2, TMX1, TMX2, TMX3, TMX4, TNC, TNFAIP1, TNFAIP8, TNFRSF11A, TNFRSF19, TNFRSF1B, TNFRSF21, TNFRSF25, TNFRSF4, TNFSF10, TNFSF18, TNIK, TNK2, TNKS2, TNPO1, TNPO2, TNR, TNRC18, TNRC6A,
TNRC6B, TNRC6C, TNS2, TNS3, TNS4, TOB1, TOB2, TOE1, TOM1, TOM1L2, TOMM20, TOMM40, TOMM70, TONSL, TOP1MT, TOP3A, TOR1A, TOR1AIP2, TOR1B, TOX, TOX2, TOX3, TOX4, TP53, TP53BP1,
TP53BP2, TP53I13, TP53RK, TP53TG5, TPCN1, TPD52, TPD52L2, TPGS2, TPH1, TPH2, TPI1, TPK1, TPM1, TPM4, TPP1, TPPP, TPPP2, TPPP3, TPR, TPRA1, TPRG1, TPRG1L, TPRKB, TPRN, TPST1,
TPST2, TPT1, TPX2, TRA2B, TRADD, TRAF1, TRAF2, TRAF3, TRAF3IP3, TRAF5, TRAFD1, TRAK1, TRAK2, TRAM1, TRAM1L1, TRAM2, TRANK1, TRAP1, TRAPPC10, TRAPPC2, TRAPPC2B, TRAPPC2L, TRAPPC4, TRAPPC8, TRAPPC9,
TREM2, TREML4, TRH, TRHR, TRIAP1, TRIB1, TRIM11, TRIM13, TRIM16L, TRIM17, TRIM2, TRIM23, TRIM3, TRIM33, TRIM34, TRIM35, TRIM36, TRIM37, TRIM44, TRIM5, TRIM52, TRIM6, TRIM65, TRIM66, TRIM67,
TRIM68, TRIM69, TRIM8, TRIM9, TRIML2, TRIO, TRIOBP, TRIP11, TRMT1, TRMT10B, TRMT112, TRMT2B, TRMT5, TRMT6, TRMT61B, TRNAU1AP, TRNT1, TRO, TRPC1, TRPC3, TRPC5, TRPC7, TRPM2, TRPM3, TRPM4,
TRPT1, TRPV1, TRPV2, TRUB2, TSBP1, TSC2, TSC22D1, TSC22D2, TSC22D3, TSEN34, TSEN54, TSFM, TSHZ1, TSHZ3, TSKS, TSLIG3A, TSLIG3B, TSLIG3C, TSLP, TSN, TSNARE1, TSNAX, TSPAN11, TSPAN12, TSPAN13,
TSPAN14, TSPAN16, TSPAN5, TSPAN7, TSPO, TSPOAP1, TSPYL1, TSPYL2, TSPYL4, TSPYL5, TSR1, TSSK1B, TSSK3, TTBK1, TTBK2, TTC1, TTC14, TTC19, TTC21B, TTC28, TTC3, TTC38, TTC7A, TTC8, TTC9,
TTC9B, TTC9C, TTF2, TTI1, TTL, TTLL1, TTLL11, TTLL5, TTLL7, TTR, TTYH2, TTYH3, TUB, TUBA1A, TUBA1B, TUBA1C, TUBA4A, TUBA8, TUBB1, TUBB2A, TUBB2B, TUBB3, TUBB4A, TUBB4B, TUBB8,
TUBG2, TUBGCP2, TUBGCP3, TUBGCP5, TUBGCP6, TUFM, TULP2, TULP4, TUSC2, TUT7, TVP23A, TVP23B, TWF1, TWIST1, TWNK, TXLNA, TXLNG, TXN, TXNDC11, TXNDC12, TXNDC16, TXNDC2, TXNDC9, TXNIP, TXNL1,
TXNL4A, TXNRD1, TYMP, TYRO3, TYROBP, TYSND1, TYW1, TYW3, TYW5, U2AF1, U2AF1L4, U2SURP, UACA, UBA1, UBA2, UBA52, UBA6, UBAC2, UBAP1, UBASH3B, UBB, UBC, UBE2A, UBE2B, UBE2D2,
UBE2D3, UBE2D4, UBE2E1, UBE2E2, UBE2E3, UBE2F, UBE2G1, UBE2I, UBE2J2, UBE2K, UBE2L3, UBE2L6, UBE2N, UBE2O, UBE2Q1, UBE2Q2, UBE2U, UBE2V1, UBE2W, UBE2Z, UBE3A, UBE3B, UBE4B, UBL3, UBL4A,
UBL4B, UBLCP1, UBN2, UBOX5, UBP1, UBQLN1, UBQLN2, UBQLN4, UBR1, UBR2, UBR3, UBR4, UBR5, UBXN7, UCHL1, UCHL3, UCK1, UCMA, UEVLD, UFD1, UFL1, UFM1, UFSP1, UGGT2, UGT2A1,
UGT8, UHRF2, UIMC1, ULBP1, ULK1, ULK2, ULK3, ULK4, UMPS, UNC13A, UNC13C, UNC45A, UNC50, UNC5A, UNC5B, UNC5C, UNC5D, UNC79, UNC80, UNC93B1, UNK, UPF2, UPF3A, UPK3B, UPP2,
UPRT, UQCC1, UQCC2, UQCC6, UQCR11, UQCRC1, UQCRC2, UQCRFS1, UQCRQ, URB1, UROS, USE1, USF3, USP1, USP10, USP11, USP12, USP14, USP15, USP16, USP18, USP19, USP20, USP21, USP22,
USP24, USP25, USP28, USP31, USP32, USP33, USP34, USP35, USP36, USP37, USP38, USP39, USP4, USP43, USP45, USP46, USP54, USP6NL, USP8, USP9X, USP9Y, UST, UTP11, UTP23, UTP4,
UTS2, UTS2B, UTS2R, UVSSA, VAC14, VAMP1, VAMP2, VAMP7, VANGL2, VAPB, VARS2, VASH1, VASH2, VASP, VAT1, VAT1L, VAV2, VAX1, VBP1, VCAN, VCP, VCPIP1, VCPKMT, VDAC1, VDAC2,
VEGFB, VEPH1, VEZT, VGF, VGLL4, VHL, VHLL, VILL, VIM, VIPR1, VIPR2, VIRMA, VIT, VKORC1, VMA12, VMA22, VN1R1, VOPP1, VPS13A, VPS13B, VPS16, VPS18, VPS25, VPS26A, VPS26C,
VPS29, VPS35, VPS36, VPS37A, VPS37C, VPS39, VPS41, VPS45, VPS50, VPS52, VPS8, VRK1, VRK3, VSIG10L, VSIG4, VSIG8, VSIR, VSNL1, VSTM2A, VSTM4, VTA1, VTI1B, VTN, VWA2, VWA3A,
VWA8, VWC2, VWC2L, WAC, WARS2, WASF3, WASH6P, WASHC4, WASL, WBP2, WBP2NL, WBP4, WDFY1, WDFY3, WDFY4, WDHD1, WDPCP, WDR1, WDR11, WDR13, WDR18, WDR19, WDR33, WDR35, WDR36,
WDR44, WDR45, WDR47, WDR48, WDR59, WDR6, WDR7, WDR70, WDR73, WDR82, WDR83OS, WDR93, WDSUB1, WDTC1, WEE1, WFDC6, WFDC9, WFIKKN1, WFS1, WHAMM, WHRN, WIF1, WIPF2, WIZ, WLS,
WNK1, WNK3, WNT10A, WNT10B, WNT11, WNT2, WNT4, WNT7A, WNT8B, WRAP53, WSB1, WSB2, WSCD1, WSCD2, WTAP, WWC1, WWC2, WWC3, WWP1, WWP2, WWTR1, XAB2, XIAP, XKR4, XKRX,
XPC, XPO1, XPO4, XPO5, XPO6, XPO7, XRCC2, XRCC6, XRN1, XXYLT1, YAF2, YAP1, YARS1, YBX2, YDJC, YEATS2, YES1, YI025_HUMAN, YIF1A, YIPF1, YME1L1, YOD1, YPEL1, YPEL4, YTHDC1,
YTHDC2, YWHAE, YWHAG, YWHAH, YWHAH-AS1, YWHAQ, YWHAZ, YY1, YY1AP1, ZACN, ZAP70, ZBED1, ZBED4, ZBED5, ZBED8L, ZBTB1, ZBTB10, ZBTB16, ZBTB17, ZBTB18, ZBTB2, ZBTB21, ZBTB22, ZBTB24, ZBTB26,
ZBTB33, ZBTB34, ZBTB37, ZBTB39, ZBTB4, ZBTB40, ZBTB41, ZBTB42, ZBTB43, ZBTB44, ZBTB47, ZBTB49, ZBTB5, ZBTB7A, ZBTB8A, ZBTB8B, ZC3H11A, ZC3H12B, ZC3H12C, ZC3H13, ZC3H15, ZC3H18, ZC3H3, ZC3H4, ZC3H6,
ZC3H7B, ZC3HAV1, ZC4H2, ZCCHC10, ZCCHC12, ZCCHC14, ZCCHC2, ZCCHC24, ZCCHC4, ZCCHC7, ZCCHC8, ZCCHC9, ZCRB1, ZDBF2, ZDHHC14, ZDHHC15, ZDHHC16, ZDHHC17, ZDHHC2, ZDHHC22, ZDHHC4, ZDHHC5, ZDHHC8, ZDHHC9, ZEB1,
ZEB2, ZFAND2A, ZFAND2B, ZFAND6, ZFAT, ZFC3H1, ZFHX2, ZFP1, ZFP14, ZFP2, ZFP28, ZFP3, ZFP30, ZFP37, ZFP62, ZFP64, ZFP82, ZFP90, ZFR, ZFR2, ZFTRAF1, ZFYVE1, ZFYVE16, ZFYVE21, ZFYVE26,
ZFYVE27, ZFYVE28, ZFYVE9, ZGLP1, ZGPAT, ZGRF1, ZHX2, ZHX3, ZIC1, ZIC2, ZIC3, ZIC4, ZIM2, ZKSCAN1, ZKSCAN2, ZKSCAN5, ZKSCAN7, ZMAT1, ZMAT4, ZMIZ1, ZMIZ2, ZMPSTE24, ZMYM2, ZMYM3, ZMYM4,
ZMYM5, ZMYM6, ZMYND10, ZMYND11, ZMYND19, ZMYND8, ZNF10, ZNF107, ZNF12, ZNF133, ZNF134, ZNF135, ZNF138, ZNF143, ZNF154, ZNF155, ZNF157, ZNF160, ZNF169, ZNF17, ZNF175, ZNF18, ZNF180, ZNF189, ZNF19,
ZNF195, ZNF2, ZNF20, ZNF202, ZNF207, ZNF211, ZNF212, ZNF213, ZNF214, ZNF219, ZNF22, ZNF22-AS1, ZNF221, ZNF223, ZNF229, ZNF23, ZNF233, ZNF234, ZNF239, ZNF25, ZNF250, ZNF251, ZNF260, ZNF263, ZNF264,
ZNF266, ZNF273, ZNF274, ZNF276, ZNF28, ZNF280D, ZNF282, ZNF283, ZNF284, ZNF285, ZNF286A, ZNF287, ZNF292, ZNF300, ZNF317, ZNF318, ZNF319, ZNF32, ZNF320, ZNF322, ZNF324, ZNF324B, ZNF329, ZNF333, ZNF337,
ZNF34, ZNF346, ZNF347, ZNF35, ZNF354A, ZNF354B, ZNF362, ZNF365, ZNF382, ZNF384, ZNF385B, ZNF385C, ZNF391, ZNF396, ZNF398, ZNF407, ZNF41, ZNF410, ZNF415, ZNF417, ZNF418, ZNF419, ZNF423, ZNF426, ZNF43,
ZNF431, ZNF432, ZNF436, ZNF439, ZNF44, ZNF440, ZNF442, ZNF445, ZNF451, ZNF454, ZNF460, ZNF461, ZNF462, ZNF468, ZNF469, ZNF470, ZNF471, ZNF473, ZNF474, ZNF48, ZNF480, ZNF483, ZNF485, ZNF490, ZNF491,
ZNF492, ZNF493, ZNF497, ZNF500, ZNF501, ZNF506, ZNF507, ZNF510, ZNF511, ZNF512, ZNF512B, ZNF513, ZNF521, ZNF524, ZNF525, ZNF526, ZNF527, ZNF528, ZNF529, ZNF530, ZNF532, ZNF536, ZNF540, ZNF544, ZNF547,
ZNF550, ZNF554, ZNF557, ZNF563, ZNF564, ZNF565, ZNF566, ZNF567, ZNF568, ZNF569, ZNF570, ZNF573, ZNF574, ZNF577, ZNF582, ZNF584, ZNF585B, ZNF587, ZNF592, ZNF593, ZNF594, ZNF596, ZNF597, ZNF599, ZNF600,
ZNF605, ZNF606, ZNF608, ZNF609, ZNF610, ZNF611, ZNF615, ZNF618, ZNF620, ZNF621, ZNF623, ZNF624, ZNF629, ZNF630, ZNF638, ZNF639, ZNF641, ZNF644, ZNF646, ZNF649, ZNF652, ZNF653, ZNF655, ZNF658, ZNF660,
ZNF662, ZNF664, ZNF665, ZNF668, ZNF672, ZNF674, ZNF680, ZNF681, ZNF682, ZNF684, ZNF687, ZNF688, ZNF69, ZNF691, ZNF696, ZNF700, ZNF703, ZNF704, ZNF706, ZNF707, ZNF708, ZNF709, ZNF710, ZNF711, ZNF714,
ZNF721, ZNF74, ZNF747, ZNF75D, ZNF764, ZNF765, ZNF766, ZNF768, ZNF771, ZNF772, ZNF774, ZNF776, ZNF777, ZNF784, ZNF785, ZNF786, ZNF792, ZNF793, ZNF804A, ZNF804B, ZNF813, ZNF821, ZNF83, ZNF835, ZNF836,
ZNF839, ZNF84, ZNF845, ZNF846, ZNF860, ZNF862, ZNF92, ZNF93, ZNFX1, ZNG1A, ZNG1B, ZNRF3, ZP2, ZP3, ZPR1, ZRANB2, ZRSR2, ZRSR2P1, ZSCAN1, ZSCAN12, ZSCAN18, ZSCAN2, ZSCAN20, ZSCAN25, ZSCAN4,
ZSWIM3, ZSWIM5, ZSWIM6, ZSWIM8, ZXDA, ZXDB, ZYG11B, ZZEF1, ZZZ3

Term: nervous system
The nervous system is essentially a biological information highway, and is responsible for controlling all the biological processes and movement in the body, and can also receive information and interpret it via electrical signals which are used in this nervous system. It consists of the Central Nervous System (CNS), essentially the processing area and the Peripheral Nervous System which detects and sends electrical impulses that are used in the nervous system.
Identifier: BTO:0001484
Parent terms: part of whole body
Child terms with annotated genes: central nervous system (8459); ganglion (882); nerve (33); neuron (28); peripheral nervous system (188); autonomic nervous system (1)
